Disease: fundus dystrophy
Species: Xenopus laevis
Database: Alliance of Genome Resources disease annotations
Description: A group of disorders involving predominantly the posterior portion of the ocular fundus, due to degeneration in the sensory layer of the RETINA; RETINAL PIGMENT EPITHELIUM; BRUCH MEMBRANE; CHOROID; or a combination of these tissues.
Identifier: DOID:8501
Synonyms: retinal dystrophies; Retinal Dystrophy
Parent terms: is a eye disease; is a retinal degeneration
Child terms with annotated genes: cone-rod dystrophy (39); Bothnia retinal dystrophy (2); Boucher-Neuhauser syndrome (2); retinitis pigmentosa (201); fundus albipunctatus (8); dystrophies primarily involving the retinal pigment epithelium (8); hereditary retinal dystrophy (4); Retinal Dystrophy, Early Onset Severe (1)
Evidence codes: IEA electronic annotation

Associated genes (15):
- abca4.L (ATP binding cassette subfamily A member 4 L homeolog): implicated via orthology, IEA based on ABCA4 (Hsa)
- alpk1.L (alpha kinase 1 L homeolog): implicated via orthology, IEA based on ALPK1 (Hsa)
- cfap410.S (cilia and flagella associated protein 410 S homeolog): implicated via orthology, IEA based on CFAP410 (Hsa)
- tub.S (TUB bipartite transcription factor S homeolog): implicated via orthology, IEA based on TUB (Hsa)
- ppp2r3c.L (protein phosphatase 2 regulatory subunit B', gamma L homeolog): implicated via orthology, IEA based on PPP2R3C (Hsa)
- itm2b.L (integral membrane protein 2B L homeolog): implicated via orthology, IEA based on ITM2B (Hsa)
- stx3.L (syntaxin 3 L homeolog): implicated via orthology, IEA based on STX3 (Hsa)
- rbp4.S (retinol binding protein 4 S homeolog): implicated via orthology, IEA based on RBP4 (Hsa)
- rbp4.L (retinol binding protein 4 L homeolog): implicated via orthology, IEA based on RBP4 (Hsa)
- prph2.L (peripherin 2 (retinal degeneration, slow) L homeolog): implicated via orthology, IEA based on PRPH2 (Hsa)
- rdh11.S (retinol dehydrogenase 11 S homeolog): implicated via orthology, IEA based on RDH11 (Hsa)
- prph2.S (peripherin 2 (retinal degeneration, slow) S homeolog): implicated via orthology, IEA based on PRPH2 (Hsa)
- rcbtb1.S (regulator of chromosome condensation (RCC1) and BTB (POZ) domain containing protein 1 S homeolog): implicated via orthology, IEA based on RCBTB1 (Hsa)
- tub.L (TUB bipartite transcription factor L homeolog): implicated via orthology, IEA based on TUB (Hsa)
- rcbtb1.L (regulator of chromosome condensation (RCC1) and BTB (POZ) domain containing protein 1 L homeolog): implicated via orthology, IEA based on RCBTB1 (Hsa)

Further genes annotated to more specific terms (222):
rax2.S, slc7a14.L, edn1.L, alms1.L, cdhr1.L, pigt.L, adam9.L, cat.3.S, guca1a.S, gucy2d.L, rims2.L, rpe65.L, iqcb1.L, dhx38.S, med12.L, kiz.S, vwa8.L, fsd1l.L, alms1.S, flvcr1.L, espn.S, prom1.L, mapkapk3.L, pcdh15.S, pde6a.L,
fam161a.L, crb1.L, arsg.L, guca1a.L, cngb1.S, mak.L, rp1l1.S, fscn2.S, sag.S, pnpla6.L, rlbp1.L, prpf6.L, abhd12.S, fsd1l.S, ctnna1.L, ttc8.L, timp3.L, crx.L, cerkl.L, rgr.L, prps1.L, prpf3.S, cerkl.S, ush1g.L, dhdds.S,
cc2d2a.L, rho.S, pcare.L, pcdh15.L, arl3.S, clrn1.S, rp9.L, flvcr1.S, rpgrip1l.L, pcare.S, rp2.S, trnt1.L, rdh5.S, edn1.S, tmem216.L, reep6.L, best1.S, dhdds.L, cdhr1.S, kif3b.L, pde6c.S, arl3l2.L, pcyt1a.L, idh3g.S, nr2e3.S,
ahr.L, bbs2.S, bcan.L, rax2.L, hgsnat.L, pitpnm3.L, impdh1.S, serpinf1.L, prpf4.L, abhd12.L, sod1.L, pde6c.L, mfrp.L, rp1l1.L, unc119.L, cngb1.L, ift43.L, nek2l.S, aipl1.S, ahr.S, bcan.S, nrl.L, rpgr.S, agbl5.S, znf408.S,
impg2.L, clrn1.L, guca1al.L, lrat.L, sod1.S, rho.L, espn.L, pde6b.L, pde6g.L, dhx38.L, cdh23.S, best1.L, mapkapk3.S, htra1.L, sema4a.S, adam9.S, ca4.2.L, whrn.L, prpf6.S, aipl1.L, ush1c.S, arl2bp.L, impg1.L, cacna1f.L, pde6g.S,
adgrv1.L, htra1.S, pdzd7.L, exosc2.S, pomgnt1.S, cat.2.L, idh3a.L, lrat.S, ift140.L, iqcb1p.S, hk1.L, hkdc1.L, prpf8.S, arl6.L, rpgrip1.L, agbl5.L, klhl7.S, crx.S, tbc1d32.L, pomgnt1.L, rbp3.L, ush1g.S, idh3a.S, ift172.L, rims2.S,
rab28.S, snrnp200.S, impg2.S, myo7a.L, rab28.L, sag.L, cnga1.L, gucy2d.S, impg1.S, cat.L, spata7.L, clcc1.L, hgf.S, whrn.S, cat.3.L, cat.2.S, mertk.L, idh3b.S, hk1.S, nrl.S, tmem67.S, cnga1.S, pitpnm3.S, pde6a.S, hgf.L,
ttll5.L, saxo6.L, tulp1.S, poc1b.L, kif3b.S, ctnna1.S, rpe65.S, mak.S, rgr.S, cwc27.S, topors.L, topors.S, rlbp1.S, rom1.S, cnnm4.S, sema4a.L, clcc1.S, snrnp200.L, vegfa.S, rp1.L, pnpla6.S, cnnm4.L, impdh1.L, guca1al.S, rp2.L,
trnt1.S, fscn2.L, hkdc1.S, rpgrip1.S, cacna2d4.L, prpf31.S, vegfa.L, cdh23.L, exosc2.L, cfap418.L, ush1c.L, ofd1.L, rom1.L, arl3.L, timp3.S, slc7a14.S, prpf31.L, nphp4.2.L, rdh5.L, mfsd8.L, nr2e3.L, cln3.L
